Cell type: Mitotic fetal germ cell, Fetal gonad (part 2 of 2)
Species: Homo sapiens
Database: CellMarker 2.0
Cell Ontology: CL:0000586
Papers: Single-Cell RNA-Seq Analysis Maps Development of Human Germline Cells and Gonadal Niche Interactions. Cell stem cell 2017 (PMID 28457750)
Tissue: Fetal gonad
Condition: normal

Marker genes, continued:
- NOP10: single-cell sequencing (PMID 28457750)
- NOP16: single-cell sequencing (PMID 28457750)
- NOP53: reported as GLTSCR2; single-cell sequencing (PMID 28457750)
- NOS3: single-cell sequencing (PMID 28457750)
- NPM1: single-cell sequencing (PMID 28457750)
- NR2C2AP: single-cell sequencing (PMID 28457750)
- NRK: single-cell sequencing (PMID 28457750)
- NSMAF: single-cell sequencing (PMID 28457750)
- NT5C3B: single-cell sequencing (PMID 28457750)
- NTNG1: single-cell sequencing (PMID 28457750)
- NUDT11: single-cell sequencing (PMID 28457750)
- NUSAP1: single-cell sequencing (PMID 28457750)
- NVL: single-cell sequencing (PMID 28457750)
- OCLN (occludin): single-cell sequencing (PMID 28457750)
- OGT: single-cell sequencing (PMID 28457750)
- OLFML3: single-cell sequencing (PMID 28457750)
- OR7E156P: single-cell sequencing (PMID 28457750)
- ORAI1 (ORAI calcium release-activated calcium modulator 1): single-cell sequencing (PMID 28457750)
- OSBPL3: single-cell sequencing (PMID 28457750)
- PABIR3: reported as FAM122C; single-cell sequencing (PMID 28457750)
- PAICS (phosphoribosylaminoimidazole carboxylase and phosphoribosylaminoimidazolesuccinocarboxamide synthase): single-cell sequencing (PMID 28457750)
- PCBD2: single-cell sequencing (PMID 28457750)
- PCED1B: single-cell sequencing (PMID 28457750)
- PCMTD2 (protein-L-isoaspartate (D-aspartate) O-methyltransferase domain containing 2): single-cell sequencing (PMID 28457750)
- PCSK1N: single-cell sequencing (PMID 28457750)
- PCYOX1: single-cell sequencing (PMID 28457750)
- PDCD6: single-cell sequencing (PMID 28457750)
- PDLIM1: single-cell sequencing (PMID 28457750)
- PDLIM5: single-cell sequencing (PMID 28457750)
- PDPN: single-cell sequencing (PMID 28457750)
- PFKL: single-cell sequencing (PMID 28457750)
- PFN1: single-cell sequencing (PMID 28457750)
- PGAM1: single-cell sequencing (PMID 28457750)
- PGD: single-cell sequencing (PMID 28457750)
- PGM1: single-cell sequencing (PMID 28457750)
- PGM2: single-cell sequencing (PMID 28457750)
- PHB1: single-cell sequencing (PMID 28457750)
- PHB2: single-cell sequencing (PMID 28457750)
- PHGDH: single-cell sequencing (PMID 28457750)
- PHLDA3: single-cell sequencing (PMID 28457750)
- PIM2: single-cell sequencing (PMID 28457750)
- PIM3: single-cell sequencing (PMID 28457750)
- PIN4: single-cell sequencing (PMID 28457750)
- PKD1L2: single-cell sequencing (PMID 28457750)
- PKM: single-cell sequencing (PMID 28457750)
- PLAU: single-cell sequencing (PMID 28457750)
- PLBD1: single-cell sequencing (PMID 28457750)
- PLD3: single-cell sequencing (PMID 28457750)
- PLGRKT: single-cell sequencing (PMID 28457750)
- PLLP: single-cell sequencing (PMID 28457750)
- PLOD1: single-cell sequencing (PMID 28457750)
- PLPP5: reported as PPAPDC1B; single-cell sequencing (PMID 28457750)
- PLTP: single-cell sequencing (PMID 28457750)
- PMAIP1 (phorbol-12-myristate-13-acetate-induced protein 1): single-cell sequencing (PMID 28457750)
- PMM2: single-cell sequencing (PMID 28457750)
- PNP: single-cell sequencing (PMID 28457750)
- PNPT1: single-cell sequencing (PMID 28457750)
- PODXL: single-cell sequencing (PMID 28457750)
- POLR1C (RNA polymerase I and III subunit C): single-cell sequencing (PMID 28457750)
- POLR2D: single-cell sequencing (PMID 28457750)
- POLR3K: single-cell sequencing (PMID 28457750)
- POP5: single-cell sequencing (PMID 28457750)
- POP7: single-cell sequencing (PMID 28457750)
- POU5F1: single-cell sequencing (PMID 28457750)
- POU5F1B: single-cell sequencing (PMID 28457750)
- PPM1H: single-cell sequencing (PMID 28457750)
- PPM1N: single-cell sequencing (PMID 28457750)
- PPP1CA: single-cell sequencing (PMID 28457750)
- PPP1R14C: single-cell sequencing (PMID 28457750)
- PPP1R15A: single-cell sequencing (PMID 28457750)
- PPP1R3B: single-cell sequencing (PMID 28457750)
- PRDM1: single-cell sequencing (PMID 28457750)
- PRDM14: single-cell sequencing (PMID 28457750)
- PRDX3: single-cell sequencing (PMID 28457750)
- PRELP: single-cell sequencing (PMID 28457750)
- PRODH: single-cell sequencing (PMID 28457750)
- PROM1: single-cell sequencing (PMID 28457750)
- PSAP: single-cell sequencing (PMID 28457750)
- PSMB6: single-cell sequencing (PMID 28457750)
- PSME2: single-cell sequencing (PMID 28457750)
- PSORS1C2: single-cell sequencing (PMID 28457750)
- PTBP1: single-cell sequencing (PMID 28457750)
- PTBP3: single-cell sequencing (PMID 28457750)
- PTDSS1: single-cell sequencing (PMID 28457750)
- PTK7: single-cell sequencing (PMID 28457750)
- PTN: single-cell sequencing (PMID 28457750)
- PTPN11: single-cell sequencing (PMID 28457750)
- PTPN2 (protein tyrosine phosphatase non-receptor type 2): single-cell sequencing (PMID 28457750)
- PXDN: single-cell sequencing (PMID 28457750)
- PYCARD: single-cell sequencing (PMID 28457750)
- PYGB: single-cell sequencing (PMID 28457750)
- PYM1: reported as WIBG; single-cell sequencing (PMID 28457750)
- PYY: single-cell sequencing (PMID 28457750)
- QPRT: single-cell sequencing (PMID 28457750)
- RAB11FIP4: single-cell sequencing (PMID 28457750)
- RAB15: single-cell sequencing (PMID 28457750)
- RAB29: single-cell sequencing (PMID 28457750)
- RACK1: reported as GNB2L1; single-cell sequencing (PMID 28457750)
- RAD21: single-cell sequencing (PMID 28457750)
- RASD1: single-cell sequencing (PMID 28457750)
- RASSF2: single-cell sequencing (PMID 28457750)
- RBM3: single-cell sequencing (PMID 28457750)
- RBM47: single-cell sequencing (PMID 28457750)
- RCBTB1: single-cell sequencing (PMID 28457750)
- RCC2: single-cell sequencing (PMID 28457750)
- RGS10 (regulator of G protein signaling 10): single-cell sequencing (PMID 28457750)
- RHOC: single-cell sequencing (PMID 28457750)
- RIDA: reported as HRSP12; single-cell sequencing (PMID 28457750)
- RMND1: single-cell sequencing (PMID 28457750)
- RND2: single-cell sequencing (PMID 28457750)
- RNF125: single-cell sequencing (PMID 28457750)
- RNF181: single-cell sequencing (PMID 28457750)
- RNF44: single-cell sequencing (PMID 28457750)
- RNPEP (arginyl aminopeptidase): single-cell sequencing (PMID 28457750)
- RPL10A: single-cell sequencing (PMID 28457750)
- RPL11: single-cell sequencing (PMID 28457750)
- RPL12: single-cell sequencing (PMID 28457750)
- RPL13: single-cell sequencing (PMID 28457750)
- RPL13A: single-cell sequencing (PMID 28457750)
- RPL13P5: single-cell sequencing (PMID 28457750)
- RPL14: single-cell sequencing (PMID 28457750)
- RPL15: single-cell sequencing (PMID 28457750)
- RPL17: single-cell sequencing (PMID 28457750)
- RPL18: single-cell sequencing (PMID 28457750)
- RPL18A: single-cell sequencing (PMID 28457750)
- RPL22: single-cell sequencing (PMID 28457750)
- RPL23: single-cell sequencing (PMID 28457750)
- RPL23A: single-cell sequencing (PMID 28457750)
- RPL24: single-cell sequencing (PMID 28457750)
- RPL26: single-cell sequencing (PMID 28457750)
- RPL27: single-cell sequencing (PMID 28457750)
- RPL27A: single-cell sequencing (PMID 28457750)
- RPL28: single-cell sequencing (PMID 28457750)
- RPL3: single-cell sequencing (PMID 28457750)
- RPL31: single-cell sequencing (PMID 28457750)
- RPL32: single-cell sequencing (PMID 28457750)
- RPL34: single-cell sequencing (PMID 28457750)
- RPL35: single-cell sequencing (PMID 28457750)
- RPL35A: single-cell sequencing (PMID 28457750)
- RPL36A: single-cell sequencing (PMID 28457750)
- RPL37: single-cell sequencing (PMID 28457750)
- RPL38: single-cell sequencing (PMID 28457750)
- RPL39: single-cell sequencing (PMID 28457750)
- RPL4: single-cell sequencing (PMID 28457750)
- RPL41: single-cell sequencing (PMID 28457750)
- RPL7: single-cell sequencing (PMID 28457750)
- RPL7A: single-cell sequencing (PMID 28457750)
- RPL7L1: single-cell sequencing (PMID 28457750)
- RPL8: single-cell sequencing (PMID 28457750)
- RPL9: single-cell sequencing (PMID 28457750)
- RPLP0: single-cell sequencing (PMID 28457750)
- RPP25: single-cell sequencing (PMID 28457750)
- RPRM: single-cell sequencing (PMID 28457750)
- RPS10: single-cell sequencing (PMID 28457750)
- RPS13: single-cell sequencing (PMID 28457750)
- RPS14: single-cell sequencing (PMID 28457750)
- RPS15A: single-cell sequencing (PMID 28457750)
- RPS16: single-cell sequencing (PMID 28457750)
- RPS18: single-cell sequencing (PMID 28457750)
- RPS18P9: single-cell sequencing (PMID 28457750)
- RPS2: single-cell sequencing (PMID 28457750)
- RPS24: single-cell sequencing (PMID 28457750)
- RPS25: single-cell sequencing (PMID 28457750)
- RPS29 (ribosomal protein S29): single-cell sequencing (PMID 28457750)
- RPS3: single-cell sequencing (PMID 28457750)
- RPS3A: single-cell sequencing (PMID 28457750)
- RPS4X: single-cell sequencing (PMID 28457750)
- RPS6: single-cell sequencing (PMID 28457750)
- RPS7: single-cell sequencing (PMID 28457750)
- RPSA: single-cell sequencing (PMID 28457750)
- RPSAP9: single-cell sequencing (PMID 28457750)
- RPUSD3: single-cell sequencing (PMID 28457750)
- RRP9: single-cell sequencing (PMID 28457750)
- RSAD1: single-cell sequencing (PMID 28457750)
- RSU1: single-cell sequencing (PMID 28457750)
- RTN2: single-cell sequencing (PMID 28457750)
- RUBCN: reported as KIAA0226; single-cell sequencing (PMID 28457750)
- S100A13: single-cell sequencing (PMID 28457750)
- SALL4: single-cell sequencing (PMID 28457750)
- SARS2: single-cell sequencing (PMID 28457750)
- SASH1: single-cell sequencing (PMID 28457750)
- SAT1: single-cell sequencing (PMID 28457750)
- SCP2: single-cell sequencing (PMID 28457750)
- SCPEP1: single-cell sequencing (PMID 28457750)
- SDC2: single-cell sequencing (PMID 28457750)
- SDCBP: single-cell sequencing (PMID 28457750)
- SERINC5: single-cell sequencing (PMID 28457750)
- SERPING1: single-cell sequencing (PMID 28457750)
- SERPINH1: single-cell sequencing (PMID 28457750)
- SF3B3 (splicing factor 3b subunit 3): single-cell sequencing (PMID 28457750)
- SFRP2: single-cell sequencing (PMID 28457750)
- SHISA5: single-cell sequencing (PMID 28457750)
- SHPK: single-cell sequencing (PMID 28457750)
- SLC25A11: single-cell sequencing (PMID 28457750)
- SLC25A16: single-cell sequencing (PMID 28457750)
- SLC29A1: single-cell sequencing (PMID 28457750)
- SLC2A1: single-cell sequencing (PMID 28457750)
- SLC35A2: single-cell sequencing (PMID 28457750)
- SLC35A5: single-cell sequencing (PMID 28457750)
- SLC37A3: single-cell sequencing (PMID 28457750)
- SLC38A7: single-cell sequencing (PMID 28457750)
- SLC39A11: single-cell sequencing (PMID 28457750)
- SLC3A2: single-cell sequencing (PMID 28457750)
- SLC43A1: single-cell sequencing (PMID 28457750)
- SLC44A2: single-cell sequencing (PMID 28457750)
- SLC47A1: single-cell sequencing (PMID 28457750)
- SLC4A11: single-cell sequencing (PMID 28457750)
- SLC66A3: reported as PQLC3; single-cell sequencing (PMID 28457750)
- SLC6A6: single-cell sequencing (PMID 28457750)
- SLC71A1: reported as HIAT1; single-cell sequencing (PMID 28457750)
- SLC7A3: single-cell sequencing (PMID 28457750)
- SLC7A8: single-cell sequencing (PMID 28457750)
- SMAGP: single-cell sequencing (PMID 28457750)
- SMCO4: single-cell sequencing (PMID 28457750)
- SMIM10L1: single-cell sequencing (PMID 28457750)
- SMIM29: reported as C6orf1; single-cell sequencing (PMID 28457750)
- SNAP23 (synaptosome associated protein 23): single-cell sequencing (PMID 28457750)
- SNAPC3: single-cell sequencing (PMID 28457750)
- SNHG16: single-cell sequencing (PMID 28457750)
- SNHG3: single-cell sequencing (PMID 28457750)
- SNHG32: reported as C6orf48; single-cell sequencing (PMID 28457750)
- SNHG5: single-cell sequencing (PMID 28457750)
- SNRPE: single-cell sequencing (PMID 28457750)
- SNX10: single-cell sequencing (PMID 28457750)
- SNX24: single-cell sequencing (PMID 28457750)
- SNX8: single-cell sequencing (PMID 28457750)
- SOAT2: single-cell sequencing (PMID 28457750)
- SORBS3 (sorbin and SH3 domain containing 3): single-cell sequencing (PMID 28457750)
- SOX13: single-cell sequencing (PMID 28457750)
- SOX15: single-cell sequencing (PMID 28457750)
- SOX17: single-cell sequencing (PMID 28457750)
- SOX4: single-cell sequencing (PMID 28457750)
- SPANXA2-OT1: single-cell sequencing (PMID 28457750)
- SPTSSA: single-cell sequencing (PMID 28457750)
- SRGAP1: single-cell sequencing (PMID 28457750)
- ST6GAL1: single-cell sequencing (PMID 28457750)
- ST6GALNAC1: single-cell sequencing (PMID 28457750)
- ST6GALNAC3: single-cell sequencing (PMID 28457750)
- STAT3: single-cell sequencing (PMID 28457750)
- STK10: single-cell sequencing (PMID 28457750)
- STOM: single-cell sequencing (PMID 28457750)
- STON2: single-cell sequencing (PMID 28457750)
- STRA6: single-cell sequencing (PMID 28457750)
- SUCLA2: single-cell sequencing (PMID 28457750)
- SUCLG2: single-cell sequencing (PMID 28457750)
- SUMF1: single-cell sequencing (PMID 28457750)
- SURF6: single-cell sequencing (PMID 28457750)
- SUSD2: single-cell sequencing (PMID 28457750)
- SUSD3: single-cell sequencing (PMID 28457750)
- SYTL4: single-cell sequencing (PMID 28457750)
- TACC2: single-cell sequencing (PMID 28457750)
- TAGLN3: single-cell sequencing (PMID 28457750)
- TCL1A (TCL1 family AKT coactivator A): single-cell sequencing (PMID 28457750)
- TCL1B: single-cell sequencing (PMID 28457750)
- TEAD2: single-cell sequencing (PMID 28457750)
- TEAD4: single-cell sequencing (PMID 28457750)
- TEC: single-cell sequencing (PMID 28457750)
- TENT5B: reported as FAM46B; single-cell sequencing (PMID 28457750)
- TET1: single-cell sequencing (PMID 28457750)
- TFAP2C: single-cell sequencing (PMID 28457750)
- TFCP2L1: single-cell sequencing (PMID 28457750)
- THAP9-AS1: single-cell sequencing (PMID 28457750)
- THOC6: single-cell sequencing (PMID 28457750)
- THY1 (Thy-1 cell surface antigen): single-cell sequencing (PMID 28457750)
- TIMM8A: single-cell sequencing (PMID 28457750)
- TJP3: single-cell sequencing (PMID 28457750)
- TKT: single-cell sequencing (PMID 28457750)
- TMC7: single-cell sequencing (PMID 28457750)
- TMED9: single-cell sequencing (PMID 28457750)
- TMEM11: single-cell sequencing (PMID 28457750)
- TMEM123: single-cell sequencing (PMID 28457750)
- TMEM160: single-cell sequencing (PMID 28457750)
- TMEM170A: single-cell sequencing (PMID 28457750)
- TMEM177: single-cell sequencing (PMID 28457750)
- TMEM205 (transmembrane protein 205): single-cell sequencing (PMID 28457750)
- TMEM51: single-cell sequencing (PMID 28457750)
- TMSB10: single-cell sequencing (PMID 28457750)
- TMSB4X: single-cell sequencing (PMID 28457750)
- TOMM5: single-cell sequencing (PMID 28457750)
- TOMM7: single-cell sequencing (PMID 28457750)
- TOR3A: single-cell sequencing (PMID 28457750)
- TP53: single-cell sequencing (PMID 28457750)
- TPM1: single-cell sequencing (PMID 28457750)
- TPM2: single-cell sequencing (PMID 28457750)
- TPM3: single-cell sequencing (PMID 28457750)
- TPM4: single-cell sequencing (PMID 28457750)
- TPP1: single-cell sequencing (PMID 28457750)
- TRAF4: single-cell sequencing (PMID 28457750)
- TRAM2: single-cell sequencing (PMID 28457750)
- TRANK1: single-cell sequencing (PMID 28457750)
- TRAPPC4: single-cell sequencing (PMID 28457750)
- TRAPPC5: single-cell sequencing (PMID 28457750)
- TRIAP1: single-cell sequencing (PMID 28457750)
- TRIM2: single-cell sequencing (PMID 28457750)
- TRIM71: single-cell sequencing (PMID 28457750)
- TRIML2: single-cell sequencing (PMID 28457750)
- TRIP10: single-cell sequencing (PMID 28457750)
- TSPAN18: single-cell sequencing (PMID 28457750)
- TTC27: single-cell sequencing (PMID 28457750)
- TUBA1A: single-cell sequencing (PMID 28457750)
- TUBA1C: single-cell sequencing (PMID 28457750)
- TUBB: single-cell sequencing (PMID 28457750)
- TUBB3: single-cell sequencing (PMID 28457750)
- TUBB4A: single-cell sequencing (PMID 28457750)
- TUBB6: single-cell sequencing (PMID 28457750)
- TUFT1: single-cell sequencing (PMID 28457750)
- TXN: single-cell sequencing (PMID 28457750)
- TXNDC12: single-cell sequencing (PMID 28457750)
- TYW1: single-cell sequencing (PMID 28457750)
- UGCG: single-cell sequencing (PMID 28457750)
- UNC119: single-cell sequencing (PMID 28457750)
- UNC45A: single-cell sequencing (PMID 28457750)
- UPP1: single-cell sequencing (PMID 28457750)
- UQCRH: single-cell sequencing (PMID 28457750)
- UROD: single-cell sequencing (PMID 28457750)
- USP28: single-cell sequencing (PMID 28457750)
- UTF1: single-cell sequencing (PMID 28457750)
- UTRN: single-cell sequencing (PMID 28457750)
- VAMP8: single-cell sequencing (PMID 28457750)
- VARS1 (valyl-tRNA synthetase 1): reported as VARS; single-cell sequencing (PMID 28457750)
- VAT1: single-cell sequencing (PMID 28457750)
- VCL: single-cell sequencing (PMID 28457750)
- VENTX: single-cell sequencing (PMID 28457750)
- VIM: single-cell sequencing (PMID 28457750)
- VRTN: single-cell sequencing (PMID 28457750)
- VSIG10: single-cell sequencing (PMID 28457750)
- WDR1: single-cell sequencing (PMID 28457750)
- WDR46 (WD repeat domain 46): single-cell sequencing (PMID 28457750)
- WDR54 (WD repeat domain 54): single-cell sequencing (PMID 28457750)
- WNT2B: single-cell sequencing (PMID 28457750)
- YPEL2: single-cell sequencing (PMID 28457750)
- YWHAB: single-cell sequencing (PMID 28457750)
- ZAN: single-cell sequencing (PMID 28457750)
- ZC3HAV1: single-cell sequencing (PMID 28457750)
- ZDHHC12: single-cell sequencing (PMID 28457750)
- ZFP42: single-cell sequencing (PMID 28457750)
- ZMIZ1: single-cell sequencing (PMID 28457750)
- ZNF138: single-cell sequencing (PMID 28457750)
- ZNF208: single-cell sequencing (PMID 28457750)
- ZNF286A (zinc finger protein 286A): single-cell sequencing (PMID 28457750)
- ZNF296: single-cell sequencing (PMID 28457750)
- ZNF428: single-cell sequencing (PMID 28457750)
- ZNF486: single-cell sequencing (PMID 28457750)
- ZNF585A: single-cell sequencing (PMID 28457750)
- ZNF589: single-cell sequencing (PMID 28457750)
- ZNF682: single-cell sequencing (PMID 28457750)
- ZNF729: single-cell sequencing (PMID 28457750)
- ZNF766: single-cell sequencing (PMID 28457750)
- ZNF791: single-cell sequencing (PMID 28457750)
- ZYX (zyxin): single-cell sequencing (PMID 28457750)
